# Soft Tissue Neoplasms

Organism: Homo sapiens
Source: Harmonizome dataset HuGE Navigator Gene-Phenotype Associations
Set type: phenotype
Association: gene-phenotype associations by automated GWAS curation
Measurement: genetic association by text-mining

Genes (23):
- ALK (ALK receptor tyrosine kinase)
- AURKA (aurora kinase A)
- AURKB (aurora kinase B)
- BRAF (B-Raf proto-oncogene, serine/threonine kinase)
- CDKN2A (cyclin dependent kinase inhibitor 2A)
- EGFR (epidermal growth factor receptor)
- EPHA5 (EPH receptor A5)
- FGFR4 (fibroblast growth factor receptor 4)
- FLT4 (fms related receptor tyrosine kinase 4)
- GNAS (GNAS complex locus)
- KDM6A (lysine demethylase 6A)
- KRAS (KRas proto-oncogene, GTPase)
- MAP2K4 (mitogen-activated protein kinase kinase 4)
- MDM2 (MDM2 proto-oncogene)
- MED12 (mediator complex subunit 12)
- NF1 (neurofibromin 1)
- NOTCH1 (notch receptor 1)
- PIK3CA (phosphatidylinositol-4,5-bisphosphate 3-kinase catalytic subunit alpha)
- PTEN (phosphatase and tensin homolog)
- RASSF1 (Ras association domain family member 1)
- RB1 (RB transcriptional corepressor 1)
- SMARCB1 (SWI/SNF related BAF chromatin remodeling complex subunit B1)
- TP53 (tumor protein p53)
